Disease: amelogenesis imperfecta
Species: Xenopus laevis
Database: Alliance of Genome Resources disease annotations
Description: A dental enamel hypoplasia characterized by abnormal enamel formation.
Identifier: DOID:2187
Synonyms: congenital enamel hypoplasia
Parent terms: is a monogenic disease; is a dental enamel hypoplasia
Child terms with annotated genes: amelogenesis imperfecta type 1K (2); Heimler syndrome 1 (2); amelogenesis imperfecta type 1J (1); brachyolmia-amelogenesis imperfecta syndrome (2); amelogenesis imperfecta type 1B (1); amelogenesis imperfecta type 4 (2); amelogenesis imperfecta type 1A (1); amelogenesis imperfecta type 1C (1); amelogenesis imperfecta type 1E (2); amelogenesis imperfecta type 1H (1); amelogenesis imperfecta type 1F (2); amelogenesis imperfecta type 1G (4); Jalili syndrome (2); Kohlschutter-Tonz syndrome (2); amelogenesis imperfecta type 3 (2); Amelogenesis Imperfecta Hypomaturation Type (6)
Evidence codes: IEA electronic annotation

Associated genes (4):
- amelx.L (amelogenin X-linked L homeolog): implicated via orthology, IEA based on AMELX (Hsa)
- amelx.S (amelogenin X-linked S homeolog): implicated via orthology, IEA based on AMELX (Hsa)
- fam20c.L (family with sequence similarity 20 member C L homeolog): implicated via orthology, IEA based on FAM20C (Hsa)
- fam20c.S (family with sequence similarity 20 member C S homeolog): implicated via orthology, IEA based on FAM20C (Hsa)

Further genes annotated to more specific terms (30):
acp4.S, cnnm4.L, slc24a4.S, sp6.L, fam20a.2.S, fam20a.2.L, dlx3.S, ambn.S, rogdi.S, wdr72.L, enam.L, lamb3.S, cnnm4.S, ambn.L, slc24a4.L, gpr68.L, sack1h.L, sack1h.S, fam20a.L, ltbp3.S, dlx3.L, rogdi.L, ltbp3.L, pex1.L, pex1.S,
gpr68.S, sp6.S, mmp20.L, fam20a.S, itgb6.L
